germ-line stem cell population maintenance
Caenorhabditis elegans, Gene Ontology annotations

Any process by which an organism or tissue maintains a population of germ-line stem cells.

Identifier: GO:0030718
Parent terms: is a stem cell population maintenance
Aspect: biological process
Evidence codes: IMP mutant phenotype

Genes annotated directly (2):
- flp-6 (QQDSEVEREMM): involved in, IMP PMID:34477553
- hlh-2 (Helix-loop-helix protein hlh-2): involved in, IMP PMID:19376107
